# neurodevelopmental disorder with achalasia, polyneuropathy, and alacrima

Organism: Rattus norvegicus
Source: Alliance of Genome Resources disease annotations
Evidence codes: IEA electronic annotation

A syndrome characterized by mild developmental delay/impaired intellectual development, variable achalasia, and peripheral motor polyneuropathy without endocrine abnormalities  that has material basis in homozygous mutation in the NDC1 gene (610115) on chromosome 1p32.

Associated genes (1):
- Ndc1 (NDC1 transmembrane nucleoporin): implicated via orthology, IEA based on NDC1 (Hsa)

Identifier: DOID:0070807
Synonyms: NEDAPA
Parent terms: is a autosomal recessive disease; is a polyneuropathy; is a syndrome; is a Alacrima; is a Neurodevelopmental Disorders; is a achalasia
